Organism: Homo sapiens
Source: Harmonizome dataset HMDB Metabolites of Enzymes
Set type: metabolite
Association: protein-metabolite associations by manual literature curation
Measurement: association by literature curation

Genes (34):
- APOA1 (apolipoprotein A1)
- APOA4 (apolipoprotein A4)
- APOA5 (apolipoprotein A5)
- APOB (apolipoprotein B)
- APOC3 (apolipoprotein C3)
- APOE (apolipoprotein E)
- CD36 (CD36 molecule (CD36 blood group))
- CEL (carboxyl ester lipase)
- CES1 (carboxylesterase 1)
- CETP (cholesteryl ester transfer protein)
- CPT1A (carnitine palmitoyltransferase 1A)
- CPT1B (carnitine palmitoyltransferase 1B)
- CPT2 (carnitine palmitoyltransferase 2)
- DGAT1 (diacylglycerol O-acyltransferase 1)
- DGAT2 (diacylglycerol O-acyltransferase 2)
- LIPA (lipase A, lysosomal acid type)
- LIPC (lipase C, hepatic type)
- LIPE (lipase E, hormone sensitive type)
- LIPF (lipase F, gastric type)
- LIPG (lipase G, endothelial type)
- LPL (lipoprotein lipase)
- MGLL (monoglyceride lipase)
- MOGAT1 (monoacylglycerol O-acyltransferase 1)
- MOGAT2 (monoacylglycerol O-acyltransferase 2)
- MOGAT3 (monoacylglycerol O-acyltransferase 3)
- MTTP (microsomal triglyceride transfer protein)
- P4HB (prolyl 4-hydroxylase subunit beta)
- PLB1 (phospholipase B1)
- PNLIP (pancreatic lipase)
- PNLIPRP1 (pancreatic lipase related protein 1)
- PNLIPRP2 (pancreatic lipase related protein 2 (gene/pseudogene))
- PNPLA3 (patatin like domain 3, 1-acylglycerol-3-phosphate O-acyltransferase)
- PNPLA4 (patatin like domain 4, phospholipase and triacylglycerol lipase)
- SLC27A1 (solute carrier family 27 member 1)

Gene set: TG(15:0/22:4(7Z,10Z,13Z,16Z)/22:6(4Z,7Z,10Z,13Z,16Z,19Z))
Link: http://www.hmdb.ca/metabolites/HMDB43596
